Organism: Rattus norvegicus
Source: Rat Genome Database disease ontology annotations
Evidence codes: ISO sequence orthology

Genes annotated directly (11):
- Btk (Bruton tyrosine kinase): treatment, ISO PMID:10508272
- Cog1 (component of oligomeric golgi complex 1): ISO from CTD PMID:28446605
- Cog5 (component of oligomeric golgi complex 5): ISO from CTD PMID:28446605
- Il10 (interleukin 10): severity, ISO PMID:28843383
- Mgat5 (alpha-1,6-mannosylglycoprotein 6-beta-N-acetylglucosaminyltransferase): ISO from CTD PMID:28446605
- Mir146a (microRNA 146a): ISO PMID:28910400 | ameliorates, ISO PMID:24561744
- Mx1 (MX dynamin like GTPase 1): susceptibility, ISO PMID:24085612
- Slc22a4 (solute carrier family 22 member 4): ISO from CTD PMID:21641380
- St3gal1 (ST3 beta-galactoside alpha-2,3-sialyltransferase 1): ISO from CTD PMID:28446605
- St3gal4 (ST3 beta-galactoside alpha-2,3-sialyltransferase 4): ISO from CTD PMID:28446605
- Tnfrsf1a (TNF receptor superfamily member 1A): ISO PMID:19864593

Further genes annotated to more specific terms (46):
- Ace (angiotensin I converting enzyme)
- Actb (actin, beta)
- Alox5 (arachidonate 5-lipoxygenase)
- Alox5ap (arachidonate 5-lipoxygenase activating protein)
- Cast (calpastatin)
- Cd1d1 (CD1d1 molecule)
- Cd274 (CD274 molecule)
- Cdhr3 (cadherin-related family member 3)
- Ctla4 (cytotoxic T-lymphocyte-associated protein 4)
- Cx3cl1 (C-X3-C motif chemokine ligand 1)
- Cxcl1 (C-X-C motif chemokine ligand 1)
- Cxcl10 (C-X-C motif chemokine ligand 10)
- Cxcl3 (C-X-C motif chemokine ligand 3)
- Cxcl6 (C-X-C motif chemokine ligand 6)
- Cxcr2 (C-X-C motif chemokine receptor 2)
- Cyp1a1 (cytochrome P450, family 1, subfamily a, polypeptide 1)
- Cyp2c6 (cytochrome P450, family 2, subfamily C, polypeptide 6)
- Defb4 (defensin beta 4)
- Defb5 (defensin beta 5)
- Dnm1l (dynamin 1-like)
- Gpx1 (glutathione peroxidase 1)
- Ifna2 (interferon alpha 2)
- Il1a (interleukin 1 alpha)
- Il1b (interleukin 1 beta)
- Il1rn (interleukin 1 receptor antagonist)
- Il33 (interleukin 33)
- Il4 (interleukin 4)
- Il6 (interleukin 6)
- Pdcd1 (programmed cell death 1)
- Pdcd1lg2 (programmed cell death 1 ligand 2)
- Prdx5 (peroxiredoxin 5)
- Pvr (PVR cell adhesion molecule)
- Ren (renin)
- Siva1 (SIVA1, apoptosis-inducing factor)
- Slc22a3 (solute carrier family 22 member 3)
- Slc22a5 (solute carrier family 22 member 5)
- Tlr2 (toll-like receptor 2)
- Tlr4 (toll-like receptor 4)
- Tlr7 (toll-like receptor 7)
- Tlr8 (toll-like receptor 8)
- Tlr9 (toll-like receptor 9)
- Tnf (tumor necrosis factor)
- Tnfsf8 (TNF superfamily member 8)
- Tnfsf9 (TNF superfamily member 9)
- Tslp (thymic stromal lymphopoietin)
- Xrcc1 (X-ray repair cross complementing 1)

Disease: Enterovirus Infections
Diseases caused by ENTEROVIRUS.
Identifier: DOID:9006549
Synonyms: Enterovirus Infection; Enterovirus infectious disease
Parent terms: is a Picornaviridae Infections
Child terms with annotated genes: Keshan disease (3); common cold (19); hepatitis A (5); poliomyelitis (1); Coxsackievirus Infections (15); rhinovirus infections (6)
